# plasma lipoprotein particle oxidation

Organism: Gallus gallus
Source: Gene Ontology annotations
Aspect: biological process
Evidence codes: IEA electronic annotation

The modification of a lipid or protein within a plasma lipoprotein particle by oxidation of the lipid or one or more amino acids.

Genes annotated directly (1):
- PLA2G7 (phospholipase A2 group VII): involved in, IEA

Identifier: GO:0034441
Parent terms: is a plasma lipoprotein particle remodeling
